Organism: Homo sapiens
Source: ChEA3 tissue library, muscle
Content: genes co-expressed with the factor in samples of this tissue

Co-expressed genes (300):
ADAM32, ERVW-1, POU5F2, GOLGA2P5, RP11-646I6.3, CHP2, TMC2, RP11-484L7.2, GLB1L3, FBXO15, TTC34, B4GALNT2, ZNF37A, SERPINA10, ATXN3, DDHD1, FMO5, CTD-2554C21.2, SZT2, RP11-124L9.2, ANKLE1, NOPCHAP1, CLN5, ACSBG1, TPH2,
NPAP1, REL, ZNF780A, C4BPB, FCRL5, ZNF562, PGBD2, SPATA6L, TEX35, DELEC1, C12orf76, RP11-386I23.1, SMAD2, PDE6A, LCLAT1, RP11-453N18.1, IGFL4, CCDC30, ACSM2A, HELB, KLF8, NXNL2, RPAP2, GOLGA2P11, MTRFR,
GCSAML, TEX9, ZNF37BP, CYB5R4, INTU, ZNF480, HLA-DQA1, SLC14A2, ZNF493, FAM47E, FNTA, TRAPPC3L, TMEM236, HLA-L, SULT1C5P, PLEKHD1, AKR1B15, GSTO2, CEP43, AC000367.1, CCDC144BP, CFAP69, ZNF471, POC1B, PATE4,
SCG3, GALR1, ITK, CCDC125, SLFN12L, ZDHHC15, OLA1P3, KIAA0825, EFHC1, TSPAN19, SHPRH, APOL4, KYNU, GVQW1, ZNF519, ARHGAP15, ZNF445, AL023806.1, STK33, CCDC169, FRK, CPN2, IQCF3, ZNF26, CYP46A1,
ZC3H11D, ZNF670-ZNF695, MAGI2, SRD5A1, RP11-226E21.4, INO80C, NUDT16L2P, FCRL1, PRDM5, RP11-455G16.1, FGF13, ALPK1, TESPA1, SFT2D2, B3GAT1, SSTR2, CA5B, RP11-169L17.3, SLC27A5, ZNF571, FAM241A, KLRD1, WHAMMP2, CSPG4P12, FAM228B,
IYD, RP11-536C10.3, IKZF3, CYB5R5, RP11-307A17.2, ADGRF1, ALG11, ZNF224, ABHD12B, CYP3A5, PDE12, KIAA1328, ATP9B, EFCAB12, CCDC122, HSD17B2, RP11-9J18.1, AC008072.1, AP3B2, CLLU1, HYKK, WTIP, MMS22L, UGT1A1, WHAMMP3,
FOXL2NB, UTS2B, UNC80, SIGLEC8, CCDC144A, LINS1, CFL1P1, CCDC171, ZNF347, KLHL6, RDH16, DYNAP, ZNF200, CD180, C2orf81, KATNAL2, EFCAB3, TPK1, CTD-2311M21.2, PDZD9, RP11-749H20.3, ZNF506, ANXA13, SPEF2, SFXN2,
SUCLG2P4, ZSCAN30, C12orf60, TCAF2, FSIP2, LRRK1, ZNF812P, DPY19L2P2, CECR7, KIR3DX1, LHFPL5, RP11-74M13.4, PUS7L, CCDC148, WDPCP, MTO1, SCN1A, PRDM7, GK5, GPR83, CCSER1, ZNF470, ADH4, NIBAN3, LECT2,
EFCAB5, CTCFL, SLC22A25, SPTLC3, POTEC, CDKL5, XRCC2, MIPOL1, RPS6KA5, SHC4, RP11-308D16.2, TMEM106B, OPHN1, RAD51D, ZNF280D, EPPIN, FBXO24, KPNA5, RP11-10O17.1, MCF2L2, KIAA2012, RGR, PCDHA4, FAM221A, AGO3,
TBC1D32, REDIC1, ZNF891, ODF2L, MBD5, ANKRD36BP2, AP002962.1, ACSM2B, POU2AF1, ZNF660, OR7D2, ASTN2, SULT1B1, LAX1, XKR4, ZNF793, CLEC2D, AP000705.8, GPLD1, HINFP, ZNF621, ADAMTSL3, ZNF773, CLEC4E, TPRXL,
ERVFRD-1, CATSPER2, SCART1, EFCAB6, NPFFR1, FCRL3, HTRA4, CSMD3, XAF1, ACSF3, CD226, ADGB, WDR93, ZNF426, C8orf34, LRRC57, RILPL2, CHMP1B2P, ZKSCAN3, PPP5D1P, RASEF, SLC35E3, TPTE2P2, TMEM212, KCNV1,
THUMPD1, ATP10B, KIF6, SLC35A3, TMPRSS4, RP11-203I2.2, ZNF788P, ASB3, BLOC1S6, RBM28, ZC3H12D, IRAK1BP1, ZNF382, ZNF527, SACK1F, ZNF429, FAM135B, NFX1, ORC4, FAM227A, DLEU1, SLC6A20, FAM3B, OPRM1, CHST12

Transcription factor: TIGD1 (tigger transposable element derived 1)
